Organism: Mus musculus
Source: MSigDB 2026.2.Mm, Mammalian Phenotype Ontology

Members (241):
Sprn, Pex7, Gga1, Cplane1, Irs1, Cyld, Ptp4a2, Ncoa6, Tnni2, Fbxl12, Hnrnpd, Ppp1r15b, Gdf5, Ror2, Bbs7, Gpr89, Syne1, Dhcr7, Mapk6, Gga3, Slc18a2, Rplp1, Tex19.1, Opa3, Rfx3,
Slc4a2, Ghr, Cited1, Myc, Clic4, Foxj1, Llgl2, Polb, Grid2, Snrpn, Rasa3, Fat4, Yy1, Kif1a, Fkrp, Pkp1, Foxi3, Cdo1, Bnc2, Nedd4, Eif4e2, Hnrnpu, Arhgap29, Prmt7, Dnmt3a,
Cebpa, Zswim8, Adra2b, Wdr48, Ehmt1, Nek7, Esr1, Jak1, Igf2, Cnot3, Dse, Gnasas1, Uros, Tbx18, Pds5b, Clp1, Glis3, Nrdc, Errfi1, Slc34a1, Ubr4, Chd2, Pax7, Azin1, Apex2,
Ten1, Rad23b, Erbb3, Xpnpep1, Lcorl, Srsf5, Ank1, Mnt, Frem2, Aldh4a1, Gnas, Cyp7a1, Dhrs3, Greb1, Oga, Tcf7l2, Gt(ROSA)26Sor, Pptc7, Pds5a, Zfp462, Mir127, Chmp1a, Gsc, Dusp16, Dgat2,
Utf1, Gba1, Sc5d, Dmtf1, Alkbh1, Stim1, Irs2, Abhd5, Ilk, Ilf3, Glg1, Hp1bp3, Slc4a4, Rraga, Pkdcc, Abca12, Pogz, Slc10a7, Zdhhc16, Wdfy3, Mycbp2, Igf2r, Usp29, Olfm1, Epas1,
Pomgnt2, Runx2, Fgf18, Shox2, Pappa2, Slc52a3, Rps19, Grin2d, Hells, Vamp5, Grb10, Kmt2a, Intu, Fbxo38, Smarcad1, Krt16, Atp6v1b2, Sp3, Pax6, Pfdn1, Dgkd, Nipbl, Sox17, Dact1, Lin28a,
Zfp750, Kcnj13, Bub1, Bcl11b, Mad2l1bp, Myh10, Dnajc6, Pappa, Pygo2, Slc17a6, Pgf, Dym, Ift25, Kdm6a, Dnm2, Slc7a7, Rnd3, Bbs12, Bbs1, Ola1, Snap29, Rnaseh2b, Elp1, Hsd17b2, Sec23b,
Pik3cb, Sepsecs, Baz1b, Lepr, Xirp2, Igf2bp1, Bmp7, Hdac2, Pnpla1, Scn1a, Igf1, Esrrg, Hat1, Hipk2, Ercc1, Lrp6, Ryr1, Bbs4, Arhgef28, Lamp2, Aifm1, Cybb, Atg3, Adrm1, Tsn,
Rabl3, Smad7, Stxbp3, Bbs2, Dnajb9, Casp9, Tet1, Micu1, Gga2, Fanci, Hmga2, Nabp2, Rgcc, Dsg4, Brca2, Chst14, Dock1, Dnmt3b, Plagl1, Elovl1, Zfp871, Mad2l2, Igf1r, Bpnt2, Nes,
Ift80, Copb2, Chuk, Pknox1, Fgfr2, Igfbp4, Fgfrl1, Usf2, Arid1b, Nipal4, Rpl5, Pdpk1, Nek1, Lztfl1, Sox11, Pikfyve

Gene set: MP_ABNORMAL_BIRTH_BODY_SIZE
anomaly in average body size at birth compared to controls
Exact source: MP:0009701
